# NBPF1

Organism: Homo sapiens
Source: miEAA, NPInter precursor

microRNAs (4):
- hsa-mir-6838
- hsa-mir-148b
- hsa-mir-148a
- hsa-mir-320a
